MZ1
Homo sapiens, Probes & Drugs

Targets (8):
- BRD3 (bromodomain containing 3): degrader; biochemical pActivity 6.94; cellular pActivity 7.0
- CASP3 (caspase 3): cellular pActivity 6.82
- VHL (von Hippel-Lindau tumor suppressor): biochemical pActivity 6.43
- BRD2 (bromodomain containing 2): biochemical pActivity 6.43
- BRD4 (bromodomain containing 4): degrader, binding agent; biochemical pActivity 7.59; cellular pActivity 7.41
- CASP7 (caspase 7): cellular pActivity 6.82
- ELOC (elongin C): biochemical pActivity 6.43
- ELOB (elongin B): biochemical pActivity 6.43
